Disease: autosomal recessive nonsyndromic deafness 28
Species: Caenorhabditis elegans
Database: Alliance of Genome Resources disease annotations
Description: An autosomal recessive nonsyndromic deafness that is characterized by prelingual onset with severe to profound, stable hearing loss and has material basis in mutation in the TRIOBP gene on chromosome 22q13.
Identifier: DOID:0110486
Synonyms: autosomal recessive deafness 28; autosomal recessive nonsyndromic hearing loss 28; DFNB28; TRIOBP-related condition; TRIOBP-related disorders
Parent terms: is a autosomal recessive nonsyndromic deafness
Evidence codes: IEA electronic annotation

Associated genes (1):
- F10G8.8 (PH domain-containing protein): implicated via orthology, IEA based on TRIOBP (Hsa), Triobp (Mmu)
